Relations of Homo sapiens FMC1-LUC7L2 in curated interaction databases, through Pathway Commons

FMC1-LUC7L2 interacts with HNRNPH1 (BioGRID) [PMID 26760575]; TRIM25 (BioGRID) [PMID 29117863].